Organism: Candida albicans SC5314
Source: Gene Ontology annotations
Aspect: biological process
Evidence codes: IBA biological aspect of ancestor

Genes annotated directly: involved in, IBA (5):
- CAALFM_C202630WA (uncharacterized protein)
- CAALFM_C406090CA (uncharacterized protein)
- CAALFM_CR04310CA (uncharacterized protein)
- RPA190 (DNA-directed RNA polymerase I core subunit)
- RRN11 (Rrn11p)

GO term: nucleolar large rRNA transcription by RNA polymerase I
The synthesis of the large ribosomal RNA (rRNA) transcript which encodes several rRNAs, e.g. in mammals 28S, 18S and 5.8S, from a nuclear DNA template transcribed by RNA polymerase I.
Identifier: GO:0042790
Synonyms: transcription of nuclear large rRNA transcript from RNA polymerase I promoter; transcription of nuclear rRNA large Pol I transcript; transcription of nucleolar large rRNA by RNA polymerase I
Parent terms: is a transcription by RNA polymerase I; is a rRNA transcription
